mitochondrial L-ornithine transmembrane transport
Schizosaccharomyces pombe, Gene Ontology annotations

The process in which L-ornithine is transported across a mitochondrial membrane, into or out of the mitochondrion.

Identifier: GO:1990575
Parent terms: is a L-ornithine transmembrane transport; is a mitochondrial transmembrane transport
Aspect: biological process
Evidence codes: IBA biological aspect of ancestor; ISO sequence orthology

Genes annotated directly (2):
- ort1 (carboxylic acid transporter): involved in, ISO
- ymc1 (transporter Ymc1): involved in, IBA
